PMC4867661-CAM4-5-1629-s001.xls-down Exp Vs Ctrl-Unnamed 19
Homo sapiens, Enrichr library Rummagene signatures

Study: PMC4867661
Set type: gene sets mined from supplementary tables of open-access papers
Resource: https://rummagene.com/

Labelled down (264):
ABCA3, ACBD3, ADAM28, ADAMDEC1, AGAP2, AKT3, ALKAL2, ANKRD11, ANKRD44, APOBEC3B, APOBEC3D, APOBEC3F, APOBEC3G, APOBEC3H, APOL1, APOL2, APOL3, APOL4, AQP2, AQP5, ARHGAP45, ARHGEF26, ARHGEF33, ARHGEF4, ASB3,
ASRGL1, ASTN2, ATOSA, ATP13A3, ATP6V0D2, BCAT1, BCL6, BTNL2, CALCRL, CAPRIN2, CCDC13, CCL18, CCL3, CCL3L1, CCL3L3, CD27, CD44, CDKN2A, CDKN2B, CFAP58, CFAP61, CHRNB4, CKMT2, CLDN14, COCH,
COL6A2, CPT1B, CSF1R, CSF2RA, CYFIP2, CYP3A5, DEPDC1, DEXI, DLGAP1, DSG2, ECE1, EDRF1, ENTPD1, EPB41L5, EPHA1, FAM168A, FARP1, FBXL13, FBXO24, FCGR1A, FCGR1BP, FCGR2A, FCGR2B, FCGR2C, FCRL3,
FCRL5, FEZF1, FRMD6, FSIP2, GAB2, GAB4, GABPB1, GALNT18, GALNT9, GASK1B, GBP5, GCLC, GNAS, GNG2, GNPDA2, GPR75-ASB3, GREM1, GYPA, GYPB, GYPE, H2BC18, HAUS1, HEBP1, HMBOX1, HMGA2,
HOXC10, HS3ST3B1, HSFY1, HSFY2, HTR2B, IDO1, IFNAR2, IFNE, IKZF3, IRAG2, IRF4, IRX4, ITGAL, ITPR1, KCNJ15, KCNK12, KIF20B, KLRD1, LIMD2, LMCD1, LY6K, LYN, LYZ, MALRD1, MAP3K4,
MAP7, MAPKBP1, MBP, MCMDC2, MDGA1, MEF2C, MINDY2, MKLN1, MRPL23, MTUS2, MYH11, MYH13, MYO16, MYO1G, MYOT, NAB1, NABP1, NALF1, NEK6, NEMP2, NPPA, NPSR1, NSD3, P2RX7, PALM2AKAP2,
PAX5, PCBP1, PCED1B, PCOLCE, PDGFRB, PELO, PEX7, PITRM1, PLCXD1, POLR2E, POPDC3, POU2F2, PPFIBP1, PPP1R14B, PPP1R21, PRKCQ, PSMA3, PSMD1, PSMD6, PTPRB, PTPRE, PXT1, RAB27B, RAB37, RASGRF2,
RBM38, RGMB, RHOBTB2, RNF144A, RNF8, ROBO4, RTCA, RUNX2, RUVBL1, SASH3, SATB1, SELL, SLC12A5, SLC15A3, SLC25A18, SLC7A11, SLCO5A1, SORD, SPOCK2, SPOPL, SRGAP1, SRGN, SSBP1, SSTR5, ST8SIA6,
STEAP1, STEAP1B, SUGCT, SUN2, SVIL, SYT10, TAS2R41, TAS2R60, TFPI, THBD, TMEM132A, TMEM161B, TNFRSF10A, TNFRSF10B, TNFRSF10C, TNFRSF10D, TPT1, TPT1P8, TRIM36, TRNAU1AP, TRPV2, TTC23, TTN, TXLNB, UBAC2,
USP17L1, USP17L10, USP17L11, USP17L12, USP17L13, USP17L15, USP17L17, USP17L18, USP17L19, USP17L2, USP17L20, USP17L21, USP17L22, USP17L24, USP17L25, USP17L26, USP17L27, USP17L28, USP17L29, USP17L3, USP17L30, USP17L4, USP17L5, USP17L6P, USP17L7,
USP17L8, USP30, UTY, VEPH1, VIM, WDR11, XAF1, ZBTB37, ZBTB46, ZC3H12A, ZEB2, ZNF275, ZNF407, ZNF516
